Organism: Homo sapiens
Source: Enrichr library Rare Diseases GeneRIF Gene Lists
Set type: genes associated with a disease
Resource: https://www.ncbi.nlm.nih.gov/gene/about-generif

Genes (161):
ABCF1, ADIPOQ, AKT1, ANGPT1, ANGPT2, ATP1A1, BAG3, BAK1, BCL2, CCL2, CCL3, CCL5, CCR1, CCR5, CD163, CD209, CD27, CD83, CGAS, CLEC4M, CLEC5A, CMA1, COG1, CRP, CSF2,
CSK, CTSL, CXCL10, CXCL11, CXCR3, DAXX, DDX21, DDX3X, DGCR8, DICER1, DLL1, DLL4, DNM1L, DROSHA, EXT1, F3, FASN, FBXO3, FCGR1A, FCGR2A, FLT1, FURIN, G3BP1, GAS6, GBF1,
GTF2H1, GZMB, HAVCR1, HBA1, HBA2, HGF, HLA-A, HLA-B, HLA-DRB1, HMGB1, HMOX1, HNRNPC, HNRNPK, HSPA5, ICAM1, IFI27, IFIH1, IFIT3, IFNA1, IFNA17, IFNB1, IL10, IL15, IL15RA, IL18,
IL1B, IL1RN, IL2, IL21, IL33, IL33R, IL4, IL6, IPO5, ITCH, ITGAV, JUN, KDR, KEAP1, KIR3DL1, LAMP1, LCN2, LGALS1, LGALS3BP, LGALS9, LILRB1, MAPK1, MAPK3, MAVS, MBL2,
MICB, MIR1246, MIR146A, MIR150, MIR196B, MIR21, MIR320A, MIR378A, MIR548G, MMP2, MMP3, MMP9, MRC1, MYD88, NEAT1, NEK2, NFKB1, NLRP3, NPC1, NPPB, NUDT16, OAS1, OAS3, P2RX7, PAX5,
PIK3CA, PLAAT4, PLAT, PLCE1, PML, PRKRA, RAB18, RELA, RETREG1, RIGI, RSAD2, SHFL, SQSTM1, STING1, SYK, TAOK1, TGFB1, TLR10, TLR3, TLR4, TLR7, TNF, TNFRSF9, TP53, TPCN1,
TPCN2, TPSAB1, TREM1, TRIM25, TRIM6, TSG101, TYRO3, VDAC1, VEGFA, VWF, WWP1

Set: Viral hemorrhagic fever
